# leukocyte cell-cell adhesion

Organism: Homo sapiens
Source: Gene Ontology annotations
Aspect: biological process
Evidence codes: IBA biological aspect of ancestor; IDA direct assay; IEA electronic annotation; IEP expression pattern; IMP mutant phenotype; NAS non-traceable author statement; TAS traceable author statement

The attachment of a leukocyte to another cell via adhesion molecules.

Genes annotated directly (37):
- APOA4 (apolipoprotein A4): involved in, IDA PMID:15254593
- ZAP70 (zeta chain of T cell receptor associated protein kinase 70): involved in, IEA
- CD209 (CD209 molecule): involved in, IDA (part of immature T cell proliferation) PMID:10721994; NAS PMID:11337487
- SELP (selectin P): involved in, IDA PMID:7680663
- ITGA4 (integrin subunit alpha 4): involved in, IDA PMID:1715889; NAS PMID:30819933; IEA
- CLEC4M (C-type lectin domain family 4 member M): involved in, NAS PMID:11337487
- ITGB1 (integrin subunit beta 1): involved in, IDA PMID:1715889; NAS PMID:30819933
- SYK (spleen associated tyrosine kinase): involved in, IDA PMID:12885943; IEA
- NT5E (5'-nucleotidase ecto): involved in, IDA PMID:7595232
- VCAM1 (vascular cell adhesion molecule 1): involved in, IDA PMID:1381355; IDA PMID:1715889; IDA PMID:2688898; IBA
- CD177 (CD177 molecule): involved in, IMP PMID:17580308; IBA
- PECAM1 (platelet and endothelial cell adhesion molecule 1): involved in, IMP PMID:17580308
- F11R (F11 receptor): involved in, IMP PMID:11812992
- ITGB2 (integrin subunit beta 2): involved in, IDA PMID:12885943; IDA PMID:1448173; IDA PMID:1448174; IDA PMID:1676048; 4 more
- ITGAM (integrin subunit alpha M): involved in, IEA
- ICAM3 (intercellular adhesion molecule 3): involved in, IDA (part of immature T cell proliferation) PMID:10721994; IDA PMID:1448173; IDA PMID:1448174; IDA PMID:23775590; 3 more
- CCL5 (C-C motif chemokine ligand 5): involved in, IDA PMID:8558019
- SELE (selectin E): involved in, IDA PMID:7680663
- CERCAM (cerebral endothelial cell adhesion molecule): involved in, TAS PMID:10608765
- ICAM5 (intercellular adhesion molecule 5): involved in, IBA
- CD40LG (CD40 ligand): involved in, NAS PMID:9468137
- SELL (selectin L): involved in, TAS PMID:32887674
- CALCA (calcitonin related polypeptide alpha): involved in, IDA PMID:1326102
- ROCK1 (Rho associated coiled-coil containing protein kinase 1): involved in, IDA PMID:12082081
- ICAM2 (intercellular adhesion molecule 2): involved in, IDA PMID:1676048; IBA
- ICAM1 (intercellular adhesion molecule 1): involved in, IMP PMID:2477710; IDA PMID:3086451; IBA; IEA
- FERMT3 (FERM domain containing kindlin 3): involved in, IMP PMID:19234460; IBA; IEA
- GFUS (GDP-L-fucose synthase): involved in, NAS PMID:11698403
- UMOD (uromodulin): involved in, IDA PMID:20798515
- ITGAL (integrin subunit alpha L): involved in, IMP PMID:11812992; IDA PMID:1448173; IDA PMID:1448174; IDA PMID:1676048; 3 more
- MSN (moesin): involved in, IEP PMID:12082081
- ITGAX (integrin subunit alpha X): involved in, IDA (part of phagocytosis) PMID:16985175; IEA
- TNIP1 (TNFAIP3 interacting protein 1): involved in, IMP PMID:17632516
- OLR1 (oxidized low density lipoprotein receptor 1): involved in, IBA
- JAM2 (junctional adhesion molecule 2): involved in, IBA
- EZR (ezrin): involved in, IEP PMID:12082081
- ICAM4 (intercellular adhesion molecule 4 (Landsteiner-Wiener blood group)): involved in, IDA (part of phagocytosis) PMID:16985175; IBA

Complexes and other annotated entities (1):
- Integrin alpha4-beta1 complex: involved in, NAS PMID:30819933

Further genes annotated to more specific terms (23):
ADD2, BMP7, CD44, CLECL1, CX3CR1, GCNT1, GOLPH3, GPR35, IL1B, ITGB7, LEP, LRG1, MADCAM1, PODXL2, RAC2, S100A8, S100A9, SELPLG, SEMA4D, SLC39A8, SPN, STK10, TNF

Identifier: GO:0007159
Synonyms: leukocyte adhesion; leukocyte cell adhesion
Parent terms: is a cell-cell adhesion
Child terms with annotated genes: leukocyte adhesion to vascular endothelial cell (25); leukocyte aggregation (11); B cell adhesion (2)
